GO term: positive regulation of viral translation
Species: Macaca mulatta
Database: Gene Ontology annotations
Description: Any process that activates or increases the frequency, rate or extent of viral translation.
Identifier: GO:1904973
Synonyms: positive regulation of viral protein anabolism; positive regulation of viral protein biosynthesis; positive regulation of viral protein biosynthetic process; positive regulation of viral protein formation; positive regulation of viral protein synthesis; up regulation of viral protein anabolism
Parent terms: is a positive regulation of viral process; is a regulation of viral translation
Regulates: positively regulates viral translation
Aspect: biological process
Evidence codes: IEA electronic annotation

Genes annotated directly (2):
- ATG12 (autophagy related 12): involved in, IEA
- ATG5 (autophagy related 5): involved in, IEA
